meiosis I sister chromatid cohesion
Saccharomyces cerevisiae S288C, Gene Ontology annotations

The cell cycle process in which sister chromatids of a replicated chromosome are joined along the entire length of the chromosome during meiosis I.

Identifier: GO:0010789
Synonyms: meiotic sister chromatid cohesion involved in meiosis I
Parent terms: is a meiotic sister chromatid cohesion
Aspect: biological process
Evidence codes: IGI genetic interaction; IMP mutant phenotype

Genes annotated directly (1):
- MAM1 (Mam1p): involved in, IGI with SGO1 PMID:15062096; IMP PMID:15062096
